Organism: Mus musculus
Source: Rat Genome Database disease ontology annotations
Evidence codes: IAGP association of genotype and phenotype; ISO sequence orthology

Genes annotated directly (6):
- Amt (aminomethyltransferase): ISO from ClinVar PMID:10451514; ISO from CTD PMID:16450403; ISO PMID:9600239; 1 more | susceptibility, ISO PMID:8005589
- Pcdh19 (protocadherin 19): ISO from ClinVar
- Eif2b1 (eukaryotic translation initiation factor 2B, subunit alpha): ISO from ClinVar PMID:25741868
- Slc6a9: IAGP from MouseDO
- Gldc: IAGP from MouseDO; ISO from ClinVar PMID:10798358; ISO PMID:15851735; 2 more
- Gcsh: ISO from ClinVar PMID:17576681

Further genes annotated to more specific terms (1):
- Bola3 (bolA family member 3)

Disease: glycine encephalopathy
An amino acid metabolic disorder that involves abnormally high levels of the amino acid glycine in bodily fluids and tissues.
Identifier: DOID:9268
Synonyms: GCE; glycine encephalopathies; NKH; non ketotic hyperglycinemia; nonketotic hyperglycinemia; non-ketotic hyperglycinemias
Parent terms: is a autosomal recessive disease; is a Metabolic Brain Diseases, Inborn; is a amino acid metabolic disorder
Child terms with annotated genes: glycine encephalopathy 2 (1); glycine encephalopathy 1 (4); multiple mitochondrial dysfunctions syndrome 2 (1); GLYCINE ENCEPHALOPATHY WITH NORMAL SERUM GLYCINE (1)
